# leukocyte adhesion to vascular endothelial cell (GO:0061756)

Organism: Mus musculus
Source: miEAA, GO Annotations indirect mature

microRNAs (7):
- mmu-miR-207
- mmu-miR-3112-5p
- mmu-miR-342-3p
- mmu-miR-343
- mmu-miR-3473c
- mmu-miR-376b-3p
- mmu-miR-377-3p
